microRNA set: Chromosome 18
Species: Rattus norvegicus
Database: miEAA, miRBase Chromosomes precursor

microRNAs (13):
rno-mir-143, rno-mir-133c, rno-mir-122b, rno-mir-1949, rno-mir-187, rno-mir-1, rno-mir-3557, rno-mir-145, rno-mir-378a, rno-mir-3571, rno-mir-664-1, rno-mir-122, rno-mir-133a
